Relations of Homo sapiens CCDC196 in curated interaction databases, through Pathway Commons

CCDC196 interacts with AMOTL2 (IntAct/BioGRID) [PMID 32296183]; ANKRD11 (IntAct/BioGRID) [PMID 32296183]; BAG6 (IntAct) [PMID 32814053]; BORCS5 (IntAct/BioGRID) [PMID 32296183]; DTNB (IntAct/BioGRID) [PMID 32296183]; EIF3F (IntAct/BioGRID) [PMID 32296183]; GFAP (IntAct) [PMID 32814053]; HGS (IntAct/BioGRID) [PMID 32296183]; HSPB1 (IntAct) [PMID 32814053]; IFT74 (IntAct/BioGRID) [PMID 32296183]; JPH3 (IntAct) [PMID 32814053]; KIF1B (IntAct) [PMID 32814053]; KLF11 (IntAct) [PMID 32814053]; KRT20 (IntAct/BioGRID) [PMID 32296183]; KRT28 (IntAct/BioGRID) [PMID 32296183]; KRT31 (IntAct/BioGRID) [PMID 25416956, 32296183]; KRT34 (IntAct/BioGRID) [PMID 32296183]; KRT35 (IntAct/BioGRID) [PMID 32296183]; KRT37 (IntAct/BioGRID) [PMID 32296183]; KRT39 (IntAct/BioGRID) [PMID 32296183]; MEIS2 (IntAct/BioGRID) [PMID 25416956, 32296183]; MEOX2 (BioGRID) [PMID 32296183]; NEFL (IntAct) [PMID 32814053]; NXF1 (IntAct/BioGRID) [PMID 32296183]; PIK3R3 (IntAct/BioGRID) [PMID 32296183].
CCDC196 interacts with PKNOX2 (IntAct/BioGRID) [PMID 32296183]; RAB3IP (IntAct/BioGRID) [PMID 32296183]; SKA1 (IntAct/BioGRID) [PMID 32296183]; SNAPC5 (IntAct/BioGRID) [PMID 32296183]; STX11 (IntAct/BioGRID) [PMID 32296183]; SYCE1L (BioGRID) [PMID 32296183]; SYCE2 (IntAct/BioGRID) [PMID 32296183]; TFIP11 (IntAct/BioGRID) [PMID 25416956]; TXLNA (IntAct/BioGRID) [PMID 32296183]; TXLNB (IntAct/BioGRID) [PMID 25416956, 32296183]; UBL5 (IntAct/BioGRID) [PMID 32296183]; USHBP1 (IntAct/BioGRID) [PMID 32296183]; WASF1 (IntAct/BioGRID) [PMID 32296183]; WFS1 (IntAct) [PMID 32814053]; ZGPAT (IntAct/BioGRID) [PMID 32296183].